Set: tube closure
Species: Homo sapiens
Database: Harmonizome dataset GO Biological Process Annotations 2023
Description: Creation of the central hole of a tube in an anatomical structure by sealing the edges of an epithelial fold. (Gene Ontology, GO_0060606)
Link: http://amigo.geneontology.org/amigo/term/GO_0060606
Set type: biological process
Association: gene-biological process associations from curated gene annotations
Measurement: association by literature curation

Genes (30):
- TGFB2 (transforming growth factor beta 2)
- FOLR1 (folate receptor alpha)
- VASP (vasodilator stimulated phosphoprotein)
- MTHFD1 (methylenetetrahydrofolate dehydrogenase, cyclohydrolase and formyltetrahydrofolate synthetase 1)
- DVL2 (dishevelled segment polarity protein 2)
- MTHFR (methylenetetrahydrofolate reductase)
- DYNLL1 (dynein light chain LC8-type 1)
- GRHL3 (grainyhead like transcription factor 3)
- LRP2 (LDL receptor related protein 2)
- PHACTR4 (phosphatase and actin regulator 4)
- IFT122 (intraflagellar transport 122)
- CSRP3 (cysteine and glycine rich protein 3)
- FUZ (fuzzy planar cell polarity protein)
- MTHFD1L (methylenetetrahydrofolate dehydrogenase (NADP+ dependent) 1 like)
- STIL (STIL centriolar assembly protein)
- SEMA4C (semaphorin 4C)
- VANGL2 (VANGL planar cell polarity protein 2)
- BCL10 (BCL10 immune signaling adaptor)
- PRICKLE1 (prickle planar cell polarity protein 1)
- SCRIB (scribble planar cell polarity protein)
- TSC2 (TSC complex subunit 2)
- COBL (cordon-bleu WH2 repeat protein)
- GRHL2 (grainyhead like transcription factor 2)
- BBS4 (Bardet-Biedl syndrome 4)
- CELSR1 (cadherin EGF LAG seven-pass G-type receptor 1)
- DEAF1 (DEAF1 transcription factor)
- PAX2 (paired box 2)
- TGFB1 (transforming growth factor beta 1)
- PLXNB2 (plexin B2)
- SKI (SKI proto-oncogene)
